dynein light intermediate chain binding
Homo sapiens, miEAA, miRPathDB GO Molecular function mature

microRNAs (1):
hsa-miR-511-3p
